Set: GOBP_NEGATIVE_REGULATION_OF_BONE_REMODELING
Species: Homo sapiens
Database: MSigDB 2026.2.Hs, GO biological process
Description: negative regulation of bone remodeling
Exact source: GO:0046851

Members (17):
GPR137B, KISS1, SFRP1, IL6, INPP5D, DUSP18, CSK, TMEM119, P2RX7, UBASH3B, CARTPT, TNFAIP3, KISS1R, CALCA, GREM1, CD38, GPR137
